# adenine nucleotide transport

Organism: Candida albicans SC5314
Source: Gene Ontology annotations
Aspect: biological process
Evidence codes: IBA biological aspect of ancestor

The directed movement of adenine nucleotides, ATP, ADP, and/or AMP, into, out of or within a cell, or between cells, by means of some agent such as a transporter or pore.

Genes annotated directly (1):
- CAALFM_C204180CA (uncharacterized protein): involved in, IBA

Further genes annotated to more specific terms (4):
CAALFM_C209510CA, CAALFM_C209610WA, PET9, SLY41

Identifier: GO:0051503
Parent terms: is a purine nucleotide transport
Child terms with annotated genes: ADP transport (2); ATP transport (2); NAD transport (1); 3'-phosphoadenosine 5'-phosphosulfate transport (1)
